Leptodactylus laticeps: curated Gene Ontology annotations
Source: UniProt-GOA
Evidence codes: EXP inferred from experiment

extracellular region (cellular component, GO:0005576)
- P0DQL0 (Ocellatin-L1): located in, EXP PMID:16712520
- P0DTD7 (Plasticin-L1): located in, EXP PMID:19428765
- P0DQL1 (Ocellatin-L2): located in, EXP PMID:19428765
